Organism: Rattus norvegicus
Source: Rat Genome Database disease ontology annotations
Evidence codes: ISO sequence orthology

Genes annotated directly (1):
- Itpr3 (inositol 1,4,5-trisphosphate receptor, type 3): ISO from OMIM; ISO from ClinVar PMID:24627108

Disease: Charcot-Marie-tooth disease type 1J
A Charcot-Marie-Tooth disease type 1 characterized by distal muscle weakness and atrophy, as well as distal sensory impairment, predominantly affecting the lower limbs and resulting in gait abnormalities that has material basis in heterozygous mutation in the ITPR3 gene on chromosome 6p21. This disease is progressive but highly variable in both age of onset, ranging from early childhood to mid-adulthood, and severity.
Identifier: DOID:0070835
Synonyms: Charcot-Marie-Tooth disease, demyelinating, type 1J; Charcot-Marie-Tooth neuropathy, demyelinating, type 1J; CMT1J
Parent terms: is a Charcot-Marie-Tooth disease type 1; is a autosomal dominant disease
